Organism: Arabidopsis thaliana
Source: AGRIS AtRegNet (part 1 of 2)

DAP-seq targets, PMID 27203113 (3158):
RING1, AT5G32623, AT3G52905, WAK1, AT2G12646, AT4G30660, ABCC11, AT1G39110, AT1G15170, PGM2, AT3G10035, AT5G28610, RAS1, AT4G04340, ABCG34, AT5G24352, ARPN, AT1G55675, AT2G40680, AT1G79910, AT1G48598, AT2G42660, AT4G23840, Sadhu4-2, AT1G43180,
HEN2, G4, AT1G63490, AT4G09940, AT5G28469, FHY1, AT3G46500, AT3G13340, AT5G60980, AT1G17277, AT2G07470, AT5G15390, AT4G31570, SYP112, AT3G53960, AT4G36700, VAMP711, CST, VLN4, AT4G18540, AT3G43432, AT5G01790, EMB2421, WRKY57, AT5G50360,
AT3G45040, AT5G04310, AMP1, DEAR2, APL2, CRC, AT2G29280, ESP3, RUP2, RAE1, AT3G05980, AT2G25800, AT2G46230, LAX1, LBD39, AT3G30170, AT1G53950, 5PTASE13, AT1G13350, MEE62, NCS1, SAR1, AT1G48960, AT1G36775, AT4G28100,
AT4G38120, SAP, BIO2, NAC007, WRKY12, AGL16, AT2G07400, MYB24, AT1G69420, AT3G55020, UBC33, AT2G31790, AT3G52320, AT5G16520, AT1G06475, AT5G61090, AT5G31807, AT1G01490, AT1G22900, AT3G31450, AT2G15960, MYB3R-3, AT2G33420, AT4G06592, AT3G29270,
AT3G19740, AT3G07440, AT2G27720, LAP2, PRA1.B4, FTSH11, AT4G30662, emb1473, MPK1, AT3G11830, LAZ5, SUB, SDG16, AT3G30250, AT3G52250, AT1G34270, AT2G36261, AT1G27850, CDC45, G3Pp4, AT3G55605, AT4G03580, AT4G32295, NARA5, PP2-B15,
BRI1, AT5G16110, ABCG19, AT5G35341, AT5G40250, LATE, AT4G13210, AT3G57400, AT4G06568, AT1G55700, AT1G35516, BB, AT5G53570, DHS1, MIR391, SAUR21, AT2G14878, AT1G77330, AT2G22650, AT5G51812, AT5G26770, DiT1, AT5G10670, AT3G01860, AT1G02570,
AT5G23430, AT3G28720, maMYB, AT1G61260, AT4G03890, AT5G28500, ERS1, REV, AT4G36660, AT1G63580, AT1G27660, AT4G38200, RPK2, AT2G34330, SCR, AT1G06200, AHG11, AT1G62370, AT3G20978, AGL103, AT2G01310, HRB1, AT1G48990, XTH28, AT5G09890,
AT5G17900, AT1G79510, RBL5, AT1G55000, AT2G38680, GPAT1, LUL4, AT3G18779, NAC076, AT3G41979, TMKL1, FER2, AT1G64190, MYB88, AT5G23100, RHD1, AT1G32190, AIP2, AT5G11480, AT3G13900, AT3G54240, AT3G01490, AT4G37250, APPR6, AT2G06750,
AT3G59580, RBP47A, MIR156f, KRP2, PRA1.B5, AT5G60030, FLA2, AT3G29170, AT1G16840, IMPA-4, MKP1, NHX6, UBP15, AT2G41330, AT2G43018, AT1G31300, AT1G57850, AT2G05550, RALFL22, AT5G10910, AT2G10965, AT3G32360, MIR319a, CP5, SMZ,
AT4G33040, AT1G50350, MUR1, AT3G43675, AT5G59790, AT1G13990, AGC1.5, AT3G59290, AT4G07507, AT3G54210, IPS1, CYP72A14, AT1G77810, EMB2656, SWEET16, ATK4, AT3G62060, NF-YC12, ULT1, AT5G03970, AT2G46930, AT1G66940, GPAT6, RABA5E, AT1G11390,
ABCC13, TPS2, AT2G09820, AT4G30180, AT1G19230, AT3G30690, OBE2, MYB60, AGL17, NIK1, AT3G56760, AT1G13780, ITN1, AT5G40800, TOC64-V, AAPT2, cPT6, AT4G26190, AT3G16060, AT1G03106, AT4G16500, AT3G05155, BR6OX2, WRKY9, AT2G03570,
HOG1, AT3G05220, AT4G32290, EMB2756, AT5G37385, AT2G40820, PI, AT5G36293, AT3G11060, AT3G17365, PDE149, AT1G78040, AT1G80870, AT5G28410, BZIP25, AT5G39090, AT3G17680, AT4G08710, DOT5, AT5G06360, HB-8, AT4G08333, AT2G07230, COAD, TRN2,
RTFL15, VAB1, AT3G15740, RHA2B, SADHU2-1, CSLA07, PTL, AT1G75580, YUC6, AT5G53360, AT5G45350, AT1G51745, AT1G05205, ER, AT5G28520, AT3G45900, SK 11, TK1b, PSB27, AT5G29613, GLT1, AT1G36403, AT5G20460, AT3G03680, AT5G48335,
AT3G42060, AT3G51670, AT3G30390, GATA4, AT5G32408, AT5G63370, TOC75-III, AT2G18490, AT5G28491, SAP5, AT1G11090, RCAR1, AT3G29635, AT5G62240, AT2G47670, PIRL8, AT4G27880, AT5G56730, FEI2, AT1G49010, AT1G69252, TCP4, A/N-InvB, AT2G44735, WRKY31,
BUD2, AT2G36130, AT3G12020, ABCB15, AT2G43090, emb1379, AT5G08391, AT5G34930, AT5G19940, AT4G13540, AT1G73930, DHDPS1, AT3G47250, MUR4, AT1G31520, AT3G19950, PCS2, AT4G14090, EIF3B-2, BGAL3, TCP10, TCP8, AT3G24040, AT5G21222, RSH1,
iqd8, MOS7, AT2G30460, AT2G01800, AT4G21213, GBF2, AT2G34170, ICK3, RR12, D6PK, SHH2, TRM26, AT2G46300, AT4G38495, AT4G24320, AT5G09760, PPD1, AT3G30837, AT2G43180, IRX3, AT2G38070, TRM8, AT1G56660, AT5G51795, AT1G02030,
AT1G63410, AT3G30330, MEE34, AT1G54440, AT5G53800, AT3G48745, NUB, NERD, AT4G36130, AT1G30820, AT3G42220, AT5G47510, ILP1, PSK3, AT1G28140, AT1G72900, AT4G38340, AT3G52220, TIM9, AT4G35733, AT2G41970, AKINBETA1, CLC2, AT3G12910, RPA32B,
AT2G01460, AT2G34250, AT5G65445, AT1G72660, AT2G19090, AT3G48820, AT3G20200, AT4G04077, AT3G43310, UMAMIT7, MYB7, ATAF1, UGT84A3, AILP1, HSFB4, AT3G23090, AT1G78895, AT5G12110, AT2G01008, BNQ2, ZPR1, PDLP3, P1R3, AT3G59480, AT3G55960,
AT1G05030, AT3G46570, IDL2, AT4G16355, KCS1, FLA8, GLCAK, AT5G44760, AT5G04970, AT5G28280, AT1G53380, bZIP52, AT2G38090, AT5G17600, AT5G10890, AT1G54200, MYB32, AT4G05632, AT2G26780, D6PKL2, AT4G33625, AT2G22080, eIF6B, DRG1, BAT1,
CCT1, AT1G68862, RPS9, AT5G59050, SEP2, RABA4B, AT2G39110, AT5G14940, AT1G55360, AT4G17085, CLPS3, AT3G22810, AT5G44286, PGP1, DOF4.7, AT5G61190, AT4G05587, HMGB3, AT2G07460, PRXQ, RAPTOR1, AT3G02060, AT3G62220, AT4G01460, AT3G08600,
AT3G33124, AT4G31280, AT2G40640, AT5G54375, AT5G53900, AT3G60670, SNM1, AT5G37860, AT5G17980, AT1G63870, AT4G11970, AT5G23360, AT2G37400, QWRF8, Hrd1A, HB21, AT5G43740, SDG29, PIPK11, AT4G16040, AT3G55390, GUN4, AT4G21570, B160, AT3G45935,
AT4G33080, AT1G04770, HB40, AT5G28892, AT2G08986, AT2G10300, SUO, ABCG39, ARV2, AT1G67510, MENG, AT4G13990, AT3G15070, AT5G54530, AT5G14035, AlaAT1, AT1G36485, CPSF100, MTM2, AT3G03140, TRM25, AT3G09000, PIF4, AT2G44200, AT3G10320,
AT1G11950, ABCG14, GolS4, AT3G13910, AT1G05960, SCL14, BEN1, ACD2, AT5G53110, AT3G12965, YAB3, AtVEX1, AT2G38300, AT5G16590, CESA5, AT4G39110, AT2G12170, EMF1, MCM5, AT5G18510, AT4G02480, AT1G14970, AT1G64620, AT5G10750, MOD1,
AT2G02260, AT5G51770, NF-YB3, AT1G67950, MRLK, ATB' DELTA, SHY2, AT2G41820, KLCR1, AT3G42796, PATL1, MYB94, AT1G48330, AT1G72510, AT2G04620, AT5G20820, STM, AGP7, AT1G04650, CLE10, AT5G10946, AT5G65590, AT1G30540, AUL1, MEE15,
POB1, DGL1, IAMT1, AT3G01520, UMAMIT28, AT1G44760, RTFL21, AT1G11120, AT1G55365, RBOH F, CYP78A5, AT5G38610, PRR2, AT2G45520, AT3G30705, AT2G48030, ROPGEF12, MUR3, SLY2, CalS7, AT4G14740, AT5G09560, PP2C5, AT4G26650, AFB3,
LYM3, AT3G48230, WRKY11, WDR5a, AT3G20730, WRKY74, DES-1-LIKE, AT1G29580, AT1G18290, HIPP27, AT5G08430, CHX14, SPL1, LSH4, AT1G05135, AT3G51930, AT1G44920, NF-YA2, AT5G62350, MBD9, AT1G08035, AT1G55680, AT1G75190, AT3G29110, AT5G47540,
AT2G18090, AT4G08097, AT1G22110, CYP79B2, HLS1, AT5G45760, AT1G72820, AT2G21385, AT5G16230, AT2G29620, AT5G05100, AT5G13590, DYW1, AAP1, AT4G18820, AT1G34750, AT3G42660, AT2G05760, HIPL2, LUG, AT3G19540, NF-YB10, AT1G68140, AT2G30380, CIPK12,
AT1G76520, TET2, AT5G51130, AT5G47030, AT4G24760, AT2G30740, 5PTase12, MIR172a, GIF2, APK, AT4G05580, AT2G34360, PP2A-3, GAUT4, PHT4;2, AT4G12050, AT1G09390, HB28, TT2, ARF20, AGP27, AT4G17000, AT2G20298, GIP1, AT3G43870,
IQD30, FTSH1, ACS7, ROPGEF3, AT4G30090, AT1G21140, PP2A-4, XPL1, CYP724A1, SAC3C, BG3, AT5G60630, GTR2, XBAT31, PLDP1, KLCR3, AT5G60710, AT3G43291, PYL10, AT5G11700, AT1G42960, AT1G10150, AT1G47740, PAP15, AT3G62570,
AT1G48405, AT3G59540, AGO1, AT3G07510, AT1G44542, RKP, DAG1, CYP79F2, AT3G32040, AT2G13422, AT4G31170, QRT2, AT1G77932, AT1G24267, GALS3, AT4G29240, AT5G63500, IAA2, AT5G53220, AT5G28765, SPPA, SNL2, AT1G47570, AT3G31403, AT2G39855,
EDD1, AT4G20310, AT5G38790, AT5G35910, UBP1A, AT5G61120, AT1G24310, GID1B, AT3G08490, AT5G11850, AT1G72410, AT2G43800, AT4G03100, MIR166f, RUS6, AT5G15710, AT5G12240, AT1G72430, AT5G48610, AT5G43870, AT5G45700, AT1G10120, AT3G09960, MAP70-5, LHCA4,
AT1G05950, NAC075, AT1G72180, AT5G59945, AT3G25700, ARF6, AT4G09640, AT2G28690, cdc2cAt, UCP5, AT4G21500, AXR4, MIR160a, RABA5d, ARF21, AT3G16370, GAD, AT3G43420, AT2G36026, AT5G04160, SKB1, AT1G20970, AT4G35510, AT1G29290, AT5G27950,
AT1G14630, ALA1, AT3G48185, AT1G13360, AT3G50651, AT2G28625, AT1G34110, LOX5, AT5G13250, AT3G28700, AT3G17090, AT4G13840, AT3G20430, CMT2, CBL10, AT3G52060, AT4G24790, GRP17, AT5G01075, AT3G44810, AT3G09570, AT2G23070, AT4G36470, DWF1, MES14,
AT3G02880, IPT2, AT5G33237, AT4G05087, PGI1, MCA2, AT3G60750, AT4G33160, AT4G17098, HCF136, MAKR5, BAM5, PIP2E, AT5G43150, LYM1, AT5G66930, AT3G53100, AT1G31310, AT2G18540, AXS1, AT3G43521, TPL, AT5G18490, AT5G53730, AT2G27740,
AT2G07711, PRR9, AT5G28056, TLP7, AT5G27860, ERD2, AT3G50400, AT5G16100, MAGO, RTFL3, AT1G25422, AT1G21800, AT5G25752, AT1G13310, IVD, AT1G11480, AT3G43526, LHT1, AT3G60080, AT4G11450, GCN2, AT3G63380, PROT1, AT2G40070, AT5G29565,
AT4G22190, AT4G00124, GAUT12, AT3G59020, AT4G18500, AT2G46520, AT3G12955, AT3G56030, AT3G27700, PHT1;3, BBX9, APT5, AT3G55050, AT2G03950, CHR4, AT4G04480, AT3G31406, AT3G11773, AT3G07260, AT3G11964, AT3G47160, NRT2.7, AT1G61890, SPL8, VLN1,
GGP1, GBF3, AT4G06700, TES, ALAAT2, ILL6, AT4G11950, AGP16, AT4G17650, AAC1, HSP60, AT2G03350, AT5G17250, AT2G46560, MYB59, AT1G28240, AT5G55210, CAF1b, AT5G41870, AT4G37100, SPCH, AT2G18420, AT1G76810, AT5G55565, AT5G47940,
PIF3, HB53, AT4G26880, NOXY38, AP2, PSS1, PIN1, EML3, AT1G55840, AT2G15800, PPa3, PP2AA2, FD, CESA6, AT4G14120, DPA4, AT3G48800, AT1G80850, SRF6, PIP5K3, MYB50, GRF4, APA1, NCED4, DEG3,
AT3G50200, AT4G12650, PDCB3, AT4G02910, AT1G12120, TCP14, AT3G60850, GLYI7, AHL22, HKL1, CYP78A9, AT1G61795, AT2G03280, PLP9, MUG4, A/N-InvD, IDD4, AT3G42383, VRN2, AT3G05760, AT1G30455, PGK1, AT1G35995, AT2G07180, VPS35A,
AT1G71015, HMG1, AT1G45207, AT5G15080, PEX22, ROS4, AT5G66340, AT4G34265, ARCK1, COP8, IQD12, AT5G13760, AT5G08480, AT4G17440, ACT8, AT2G21720, GATA13, AT5G51110, AT3G21352, AT1G55760, SULTR4;1, AT3G04350, AT3G60200, MBP1, MIR165b,
ABI4, AT3G60647, AT2G13469, SK13, AT2G29210, AT2G41170, OBP3, AT1G08230, AT2G32020, AT3G15480, HON5, TBL13, HAP6, AT1G54280, AT5G27895, CRN, AT3G43170, AT1G50620, AT5G49680, AT1G78420, AT1G05640, SPX4, RPL21C, AT2G44500, NDL2,
BGLU9, ARPC1A, AT3G19663, PRAF1, AT1G47480, IDD1, AGG3, AT5G56350, AT2G24800, AT4G21192, TUB7, GRF13, AT5G42960, AT5G57400, FLA11, AT1G09600, ABCI14, SCN1, PMR6, WNK1, AT3G47800, AT2G04495, TO2, AT2G16250, AT5G11980,
SRS7, AGO5, AT1G50830, AT3G07580, CW14, MIR170, AT3G58600, EMB2771, AT5G55520, AT5G09795, AT1G07970, AT4G05490, NPGR1, DOF1, AT3G05900, HSFA9, AT1G19330, MYB58, INV-E, FAB1, NF-YA5, ICR1, SEC3B, C2, AT5G25210,
AT2G01023, AT5G16040, AT5G43400, AT5G64190, AT2G39300, PSRP5, emb2726, AT5G42146, SGR9, XBAT33, ALATS, GAD5, AT1G01830, AT3G60320, ARR9, WRKY45, HCF244, AT1G44020, TBL19, ANL2, HB16, AT1G78880, AT5G45440, FAD3, STY1,
AT3G14670, MRH1, AT1G73470, AT1G71350, SUS1, AT1G16500, AT3G08505, AT1G47520, PUP6, AT3G29610, WRKY28, alpha-ADR, AT3G02510, AT5G53880, AT5G67411, AT4G22800, ABCG10, AT5G44080, ARF23, GSTU23, AT4G17900, AT5G13090, AT3G11180, AT5G55040, AT1G52510,
AT2G06430, AT1G47380, AT1G63630, AT1G72570, AT2G35490, AT4G05631, KING1, AT5G35610, AT5G44450, AT5G52390, AT3G46430, PDLP8, AT1G03270, AT5G06750, HB5, ABS2, AT4G08760, BZIP60, AT1G37045, VLN3, AT4G01280, MIR172d, AT5G40630, BETA-TIP, AT1G37113,
AT3G43590, AT2G31820, AT1G20670, AT5G27230, SHN2, AT5G40030, BPC1, NodGS, ATB' GAMMA, AT1G55340, AT5G15680, AT5G08630, FUM2, AT3G42720, AT3G04470, AT1G20910, BLT, AT5G12410, TPD1, AT1G08050, Iqd4, ZFN1, AT1G36500, GRF8, AT3G29120,
ALDH2C4, MYB3R-5, AT2G05580, AT1G65483, PGSIP4, LFY, AT1G24480, CYCD5;1, AT2G05340, SUMO5, LHCA2, SURF1, UGT89B1, KAN3, AT5G56530, GRF3, LpxA, PC-MYB1, AT2G12390, AT2G20360, AT2G14115, ABCG32, AT4G33760, AT4G08262, AT3G24840,
AT1G51355, RKF3, RLP29, RKL1, MKK5, AT5G02420, AT1G26470, AT3G32091, TLP10, AT3G30580, PFK7, AT1G36630, AT5G06380, AT1G53250, AT5G41540, FBA4, ARF22, AT1G14120, AT1G20640, AT3G27480, AT2G10340, AT1G23110, AT2G07510, AT5G15740, AT5G04440,
AT4G16060, TSD2, ATL4, NAC045, AT3G50685, AT1G24733, NAC084, AT3G42570, TOC132, ACP1, MIR169b, AT1G33360, AT2G43375, AT2G20380, AT5G57070, PTEN1, AT1G79160, FTSZ2-1, HYR1, PSKR1, AT2G35570, DAF1, AT5G45180, AT5G66631, KAN2,
CSP41A, AT2G19180, RANGAP2, AT5G57130, AT5G52950, AT4G25433, ALY1, PLL5, KAC1, RIN4, LUT2, CEL3, TOM1, ENGase85A, AT1G49580, AT5G28673, PUM9, AT1G68220, ABCG21, SEU, AT1G05805, CT-BMY, MRE11, AT4G33800, SEP3,
AT5G23850, AT4G22290, PERK5, AT2G36320, AT3G62860, ABCG8, AT3G10040, AT5G08139, AT2G38646, AT3G58000, AT4G17940, AT5G17830, UBP23, AT1G09710, RPS5A, TTA1, AT4G21420, UMAMIT17, AT3G07570, AT1G27640, PIRL1, AT5G16567, AT1G54217, AT5G56610, AT4G19860,
RD26, HAT3.1, PAKRP1, NADK1, SBE2.2, AT1G16170, AT1G28390, AT1G49032, AT5G50900, AT1G05920, WUS, AXL, FBP7, AT5G48412, MIR165a, GA2OX8, AT2G20480, URED, FBS2, SADHU1-1, CEL2, AT2G18560, AT3G03550, AT4G03180, AT5G49780,
ATG8H, CLE11, AT3G58050, AT5G28675, AT2G30090, NIG, AT5G66005, AT4G09731, AT3G12830, YY1, AT2G45120, AT4G13160, AT4G39840, SCAMP3, FAS4, AT4G20450, PKT4, AT3G59950, ATLP-1, AT3G06000, MLO8, AT3G45450, SS3, AT4G39900, AT1G06890,
SESA3, AMT1;3, AT2G21480, RBR1, PRSL1, AT5G27800, ETFQO, AT5G29560, AT3G47530, RVE8, AT5G32613, SWEET10, AT5G04235, SGR5, AT1G62970, AT1G20920, AT2G07788, AT1G58170, AT5G13130, YUC4, AT5G30495, AT5G48780, AT3G04480, AT1G68400, SYN3,
AT5G44090, AT3G61678, AT5G39070, AT4G37560, NRT1.1, AT2G21220, AT4G32030, AT3G30742, SPL9, AT5G57785, AT1G32740, PIP5K6, AT2G27930, CYP81D11, CYCP4;1, AT5G05965, TCP15, TPR3, AT5G43190, AT2G27410, AT1G47946, AT1G29530, AT5G22890, AT4G34320, AT1G19040,
AT4G25320, AT5G42635, ARR15, AT1G16080, AT3G51400, ESP, SVP, CRF6, PIRL5, AT1G28260, AO4, OFP4, AT4G37190, AT1G16858, AT1G50650, AT5G16990, AT4G12990, AT3G44780, JAR1, AT4G16330, AT4G12005, AT2G15440, AT3G13670, CFM3A, AT4G14305,
AT1G80910, GA2OX4, ATL43, UMAMIT8, VAD1, AT1G10750, AT3G08030, AGO7, AT4G21640, AT5G35926, MYB117, AT1G26510, ICME-LIKE1, FLA7, AT5G63390, AT1G43030, AT4G29100, HTH, AT1G51130, GLR2.7, STK, RTFL4, SK32, SCL8, ML1,
CCoAOMT1, YUC2, AT3G27180, AT3G56140, ACO2, PUM10, AT4G12580, AT1G17970, E1 ALPHA, BLH3, AT4G20790, DND1, WRKY7, MYB37, AT5G53750, Cand2, GA2OX2, AT3G57500, HDA6, AT2G20270, AT3G47890, AT5G59260, MED8, AT1G09010, AT1G80610,
ERF1-2, MIR394b, AT4G36500, AT5G03440, AT5G65900, AT5G09880, EBS5, AT3G13857, DDL, AT5G23380, UBC18, AT4G06549, MAKR6, KEA4, AT5G18800, ACA2, AT3G04220, BAG7, PBS1, MYB19, FRA1, AT1G48090, AT4G13040, CYP706A7, IAA1,
AT5G55860, AT3G57160, AT3G20530, GLTP3, SNZ, AT1G11150, AT1G77280, ZFN2, WAK3, SUS3, GRP2, AT4G17100, AT3G43251, RPN1A, AT5G11460, AT1G04210, AT1G40470, AT2G37585, AT3G42766, FAD2, AT1G54740, ZFP2, JAG, CAX7, PVA12,
AFB2, AT2G06720, MYB63, AT2G26270, AT4G06637, AS2, AT1G79470, AT3G06778, AT5G45116, ATCHX13, TRY, TIC, CB5-A, AT5G02910, ADSS, AT3G50230, CRF4, PHS1, DOT2, AT3G33572, AT4G08695, AT4G03911, Hsp70-15, AT1G35255, AT5G13475,
AT5G60966, AT3G57990, CSI1, AT4G08110, KAT3, AT5G11870, AT1G03590, AT5G14020, HB6, CHX26, AT3G08890, AT4G14360, AT1G14580, AT1G76070, CLPP6, AT5G07080, AT5G13770, AT3G44820, AT3G29075, SAB, AT5G03944, ABCB19, AT5G02890, AT3G46770, AT5G66940

Transcription factor: FRS9 (AT4G38170)
